Therapeutic Target Database, successful target

Drugs by highest clinical status
Approved: Baricitinib (inhibitor)
Phase 3: Masitinib (inhibitor); ASP-015K (inhibitor)
Phase 2: LEO 124249 (inhibitor); ATI-502 (inhibitor); KD019 (inhibitor)
Phase 1: TD-1473 (inhibitor)
Patented: Ruxolitinib derivative 1 (inhibitor); Tetra-cyclic compound 1 (inhibitor); PMID27774822-Compound-Figure10CompoundA (inhibitor); PMID27774822-Compound-Figure10Example1 (inhibitor); Imidazo[4,5-c]pyridine derivative 1 (inhibitor); Aminotriazolopyridine derivative 1 (inhibitor); Imidazo[4,5-c]pyridine derivative 2 (inhibitor); PMID27774824-Compound-Figure11Example1up (inhibitor)
Discontinued in Phase 2: SDZ-LAP-977 (inhibitor)
Discontinued in Phase 1: PN-355 (inhibitor)
Terminated: CLX-0301 (inhibitor); AP-23588 (inhibitor)

Synonyms: Protein-tyrosine kinase; PTK
Target: Tyrosine-protein kinase (PTK)
